Set: regulation of glutamate receptor signaling pathway (GO:1900449)
Species: Caenorhabditis elegans
Database: WormEnrichr library Coexpression Predicted GO Biological Process 2018
Set type: genes predicted for the term from their co-expression with genes already linked to it

Genes (75):
- atg-5 (Autophagy-related protein 5)
- emc-6 (ER membrane protein complex subunit 6)
- rgs-3 (RGS domain-containing protein;Regulator of G-protein signaling rgs-3)
- bra-1 (MYND-type domain-containing protein)
- hsb-1 (Heat shock factor-binding protein 1)
- lsm-8 (U6 snRNA-associated Sm-like protein LSm8)
- sro-1 (G-protein coupled receptors family 1 profile domain-containing protein)
- blos-2 (Biogenesis of lysosome-related organelles complex 1 subunit 2)
- cki-2 (Cyclin-dependent kinase inhibitor domain-containing protein)
- rab-14 (Ras-related protein Rab-14)
- cks-1 (Cyclin-dependent kinases regulatory subunit)
- C09G1.4 (uncharacterized protein)
- madf-2 (MADF domain-containing protein)
- flwr-1 (Calcium channel flower)
- snpn-1 (SNAPIN protein homolog)
- skr-1 (Skp1-related protein)
- sam-4 (BLOC-1-related complex subunit 5)
- elof-1 (Transcription elongation factor 1 homolog)
- taf-10 (Transcription initiation factor TFIID subunit 10)
- ccnk-1 (Cyclin-like domain-containing protein)
- cfap-20 (Cilia- and flagella-associated protein 20)
- ubc-16 (Ubiquitin-conjugating enzyme E2 W)
- Y57G11C.33 (Ras modification protein ERF4)
- mbk-2 (Dual specificity tyrosine-phosphorylation-regulated kinase mbk-2)
- ser-2 (G-protein coupled receptors family 1 profile domain-containing protein;Tyramine receptor Ser-2)
- ags-3 (Activator of G protein signaling;TPR_REGION domain-containing protein;Tetratricopeptide repeat protein 28)
- cmk-1 (Calcium/calmodulin-dependent protein kinase type 1)
- pigu-1 (GPI transamidase component GAB1)
- bath-43
- nxt-1 (NTF2-related export protein)
- ast-1 (Transcription factor ast-1)
- arl-8 (ADP-ribosylation factor-like protein 8B)
- mig-2 (Ras-related C3 botulinum toxin substrate 1;Signal recognition particle protein)
- snt-3 (C2 domain-containing protein)
- emg-1 (Ribosomal RNA small subunit methyltransferase nep-1)
- irk-1 (Inward rectifier potassium channel irk-1)
- dhhc-1 (Palmitoyltransferase)
- E02A10.3 (EF-hand domain-containing protein)
- dlc-1 (Dynein light chain 1, cytoplasmic)
- mif-3 (MIF-like protein mif-3)
- blos-1 (Biogenesis of lysosome-related organelles complex 1 subunit 1)
- memb-1 (Golgi SNAP receptor complex member 2 homolog memb-1)
- lin-11 (Protein lin-11)
- dsbn-1 (Dysbindin protein homolog)
- aps-2 (AP complex subunit sigma)
- gfl-1 (YEATS domain-containing protein)
- blos-4 (Biogenesis of lysosome-related organelles complex 1 subunit 4)
- dpy-30 (Dosage compensation protein dpy-30)
- srh-271 (Serpentine Receptor, class H)
- K03A1.4 (EF-hand domain-containing protein)
- lgg-2 (Protein lgg;Protein lgg-2)
- cic-1 (Cyclin-C)
- dhfr-1 (Putative dihydrofolate reductase)
- cfim-1 (Cleavage and polyadenylation specificity factor subunit 5)
- sorf-1 (Suppressor of organelle fusion 1)
- lsm-1 (U6 snRNA-associated Sm-like protein LSm1)
- lgc-57 (Glycine receptor subunit beta-type 4)
- phip-1 (Sex-regulated protein janus-B)
- sms-2 (Phosphatidylcholine:ceramide cholinephosphotransferase 2)
- rab-8 (Ras-related protein Rab-8A)
- daf-19 (RFX-like transcription factor daf-19)
- vhl-1 (von Hippel-Lindau tumor suppressor homolog)
- arf-1 (ADP-ribosylation factor 1-like 2)
- rabr-1 (RAB family)
- W09G3.8 (Immediate early response 3-interacting protein 1)
- F25G6.8 (Signal recognition particle 14 kDa protein)
- odr-2 (Homolog of Odr-2 (Two);Protein quiver;Protein sleepless)
- spcs-1 (Signal peptidase complex subunit 1)
- twk-23 (Potassium channel domain-containing protein)
- unc-30 (Homeobox domain-containing protein;Homeobox protein unc-30)
- taf-12 (Transcription initiation factor TFIID subunit 12)
- unc-4 (Homeobox protein unc-4)
- mrg-1 (Mortality factor related protein 1)
- mvb-12 (Multivesicular body subunit 12A)
- mps-1 (MiRP K channel accessory Subunit)
